# upper motor neuron dysfunction

Organism: Homo sapiens
Source: Harmonizome dataset HPO Gene-Disease Associations
Set type: phenotype
Association: gene-phenotype associations by mapping disease genes to disease phenotypes
Measurement: association by data aggregation

Genes (706):
AAAS, AARS2, AASS, ABAT, ABCA1, ABCA4, ABCB7, ABCC6, ABCC8, ABCD1, ABHD12, ACOX1, ACP2, ACTA1, ADA2, ADAR, ADCY5, ADGRG1, ADSL, AFG3L2, AGA, AIFM1, AIMP1, AIPL1, ALAD,
ALDH18A1, ALDH3A2, ALG11, ALG3, ALS2, AMACR, AMPD2, AMT, ANG, ANK3, ANO10, ANOS1, AP1S2, AP4B1, AP4E1, AP4M1, AP4S1, AP5Z1, APOA1, ARFGEF2, ARG1, ARHGAP31, ARHGEF9, ARID1B, ARL2BP,
ARL6, ARNT2, ARSA, ARX, ASNS, ASPA, ATL1, ATM, ATN1, ATP10A, ATP13A2, ATP1A2, ATP1A3, ATP6AP2, ATP7A, ATP8A2, ATRX, ATXN1, ATXN10, ATXN2, ATXN3, ATXN7, ATXN8, ATXN8OS, AUH,
B3GALNT2, B3GALT6, B4GALNT1, BAZ1B, BCAP31, BCKDHA, BCKDHB, BCS1L, BEST1, BICD2, BRAF, BRCA2, BRIP1, BSCL2, BTD, C19orf12, C4A, C9orf72, CA4, CA8, CACNA1A, CACNA1D, CASK, CAV1, CBS,
CC2D2A, CCT5, CDHR1, CDKL5, CEP290, CERKL, CFAP418, CHCHD10, CHD7, CHL1, CHMP1A, CHMP2B, CLCF1, CLIC2, CLIP2, CLP1, CLPP, CLRN1, CNGA1, CNGB1, CNTN4, COASY, COL4A1, COL4A2, COQ8A,
COQ9, COX10, COX15, CP, CPT1A, CRB1, CRBN, CREBBP, CRLF1, CRX, CSF1R, CTC1, CTDP1, CTLA4, CTNNB1, CTNS, CTSD, CYB5R3, CYFIP1, CYP27A1, CYP2U1, CYP7B1, DARS1, DARS2, DBT,
DCX, DDC, DDHD1, DDHD2, DGUOK, DHCR24, DHCR7, DHDDS, DKC1, DLAT, DMPK, DNASE1L3, DNMT1, DOCK6, DOCK8, DPAGT1, DPM1, DPYD, DUSP6, DYNC1H1, EARS2, EDNRB, EIF2AK3, EIF2B1, EIF2B2,
EIF2B3, EIF2B4, EIF2B5, ELN, ELOVL4, EMX2, EOGT, ERCC1, ERCC2, ERCC3, ERCC4, ERCC5, ERCC6, ERF, ERLIN2, EXOSC3, EXT1, EXT2, EYA1, EYS, EZH2, FA2H, FAM161A, FANCA, FANCB,
FANCC, FANCD2, FANCE, FANCF, FANCG, FANCI, FANCL, FANCM, FBXO7, FEZF1, FGF17, FGF8, FGFR1, FIG4, FKRP, FKTN, FLNA, FLRT3, FMR1, FOXG1, FOXRED1, FSCN2, FTL, FTO, FUCA1,
FUS, FXN, GABRD, GAD1, GALC, GAMT, GAN, GARS1, GBA1, GBA2, GBE1, GCDH, GCH1, GCSH, GDF3, GDF6, GFAP, GFM1, GJA1, GJB1, GJB2, GJB6, GJC2, GLB1, GLDC,
GLRA1, GLRB, GLUL, GLYCTK, GM2A, GMPPA, GMPPB, GNAQ, GPHN, GRM1, GSS, GTF2I, GTF2IRD1, GUCA1B, GUCY1A1, GUCY2D, HARS2, HDAC8, HEPACAM, HESX1, HEXB, HLA-B, HLA-DPB1, HLCS, HMBS,
HPRT1, HRAS, HS6ST1, HSD17B10, HSD17B4, HSPD1, HSPG2, HTRA1, HTT, HYCC1, IDH3B, IDUA, IFIH1, IKBKG, IL10, IL12RB2, IL17RD, IL23R, IMPDH1, IMPG2, INPP5E, IQCB1, ITM2B, ITPR1, JAM3,
JPH3, KANK1, KCNA1, KCNAB2, KCNC3, KCND3, KCNJ13, KCNQ2, KCNQ3, KCNT1, KDM5C, KIF11, KIF1A, KIF1C, KIF2A, KIF5A, KIF5C, KISS1R, KIZ, KLHL7, KRAS, L1CAM, L2HGDH, LAMB2, LARGE1,
LARS2, LBR, LCA5, LIAS, LIMK1, LINS1, LMNB1, LORICRIN, LRAT, LYRM7, LYST, MAK, MAN2B1, MARS2, MAT1A, MATR3, MCCC1, MCCC2, MCOLN1, MCPH1, MECP2, MED17, MEFV, MEOX1, MERTK,
MFN2, MLC1, MLH1, MMUT, MOCS1, MOCS2, MRE11, MRPS22, MSH2, MSH6, MT-ATP8, MT-CO1, MT-CO2, MT-CO3, MT-ND1, MT-ND4, MT-ND5, MT-ND6, MT-TF, MT-TH, MT-TL1, MT-TQ, MT-TS1, MT-TS2, MT-TW,
MTFMT, MTO1, MTPAP, MTRFR, MYO5A, NAA10, NAGA, NALCN, NDE1, NDP, NDUFA1, NDUFA10, NDUFA11, NDUFA12, NDUFA2, NDUFA9, NDUFAF1, NDUFAF2, NDUFAF3, NDUFAF4, NDUFAF5, NDUFAF6, NDUFB3, NDUFB9, NDUFS1,
NDUFS2, NDUFS3, NDUFS4, NDUFS6, NDUFS7, NDUFS8, NDUFV1, NDUFV2, NEK2, NEU1, NEXMIF, NF1, NFIX, NIPA1, NIPBL, NMNAT1, NOD2, NOP56, NOTCH1, NOTCH3, NPC1, NPC2, NR2E3, NRL, NSD1,
NSMF, NSUN2, NT5C2, NTNG1, NUBPL, NUP62, OCA2, OCLN, OFD1, OGDH, OPA3, OPHN1, OTX2, PAFAH1B1, PAH, PALB2, PANK2, PAX1, PAX3, PC, PCARE, PCBD1, PCCA, PCCB, PDE6A,
PDE6B, PDE6G, PDE8B, PDGFRB, PDHA1, PDHX, PDYN, PEX1, PEX10, PEX11B, PEX12, PEX13, PEX14, PEX16, PEX19, PEX2, PEX26, PEX3, PEX5, PEX6, PEX7, PFN1, PHGDH, PHYH, PIGA,
PIGN, PINK1, PLA2G6, PLCB1, PLP1, PMS2, PNP, PNPLA6, POLA1, POLG, POLR3A, POLR3B, POMGNT1, POMT1, POMT2, PPP2R2B, PPT1, PQBP1, PRCD, PRDM16, PRF1, PRICKLE1, PRKCG, PRKN, PRKRA,
PRNP, PROK2, PROKR2, PROM1, PRPF3, PRPF31, PRPF4, PRPF6, PRPF8, PRPH2, PRPS1, PRRT2, PRSS12, PRTN3, PSAP, PSAT1, PSEN1, PSMB8, PTEN, PTPN22, PTS, QARS, QDPR, RAB18, RAB27A,
RAB3GAP1, RAB3GAP2, RAD21, RAD50, RAD51C, RANBP2, RARS2, RASA1, RBP3, RBPJ, RD3, RDH12, REEP1, REEP2, RETREG1, RFC2, RGR, RHO, RLBP1, RNASEH2A, RNASEH2B, RNASEH2C, RNASET2, RNF170, RNF216,
RNU4ATAC, ROGDI, ROM1, RP1, RP2, RP9, RPE65, RPGR, RPGRIP1, RPGRIP1L, RPIA, RPS6KA3, RRM2B, RTEL1, RTN2, RTTN, RUBCN, SACS, SAG, SAMHD1, SCN1A, SCN2A, SCN4A, SDHA, SDHAF1,
SEMA3A, SEMA4A, SEPSECS, SERAC1, SETBP1, SETX, SHH, SIGMAR1, SIL1, SIX3, SKI, SLC12A6, SLC16A2, SLC17A5, SLC19A3, SLC1A3, SLC20A2, SLC25A12, SLC25A15, SLC25A19, SLC25A22, SLC2A1, SLC2A3, SLC30A10, SLC33A1,
SLC46A1, SLC52A3, SLC6A19, SLC6A3, SLC6A5, SLC6A8, SLC7A14, SLX4, SMARCB1, SMC1A, SMC3, SMPD1, SNRNP200, SNRPN, SOD1, SOX10, SOX2, SOX3, SPART, SPAST, SPATA7, SPG11, SPG21, SPG7, SPR,
SPRY4, SPTAN1, SPTBN2, SQSTM1, ST3GAL5, STAMBP, STAT4, STUB1, STXBP1, SUCLA2, SUMF1, SUOX, SURF1, TACR3, TAF2, TARDBP, TARS2, TBC1D20, TBC1D24, TBL2, TBX2, TBX4, TECPR2, TERT, TFG,
TGM6, TIMM8A, TINF2, TLR4, TMEM67, TNFRSF11A, TOPORS, TOR1A, TP53, TPI1, TPK1, TPP1, TREM2, TREX1, TSC1, TSEN54, TTBK2, TTC19, TTC8, TTPA, TTR, TUB, TUBA1A, TUBB2B, TUBB3,
TUBB4A, TUBG1, TUBGCP6, TUFM, TULP1, TYROBP, UBE3A, UCHL1, UQCRQ, USH2A, VAMP1, VHL, VLDLR, VPS37A, VPS53, VRK1, WASHC4, WASHC5, WDR11, WDR45, WDR62, WDR81, WWOX, XPA, ZC4H2,
ZFP90, ZFYVE26, ZFYVE27, ZNF335, ZNF513, ZNF592

Link: http://compbio.charite.de/hpoweb/showterm?id=HP:0002493
